# phosphoglycerate

Organism: Homo sapiens
Source: Harmonizome dataset GeneRIF Biological Term Annotations
Set type: biological term
Association: gene-biological term associations from literature-supported statements describing functions of genes
Measurement: association by literature curation

Genes (9):
- PGK1 (phosphoglycerate kinase 1)
- TIAM1 (TIAM Rac1 associated GEF 1)
- PGAM1 (phosphoglycerate mutase 1)
- RGS2 (regulator of G protein signaling 2)
- PLAUR (plasminogen activator, urokinase receptor)
- CA1 (carbonic anhydrase 1)
- APOA1 (apolipoprotein A1)
- PHGDH (phosphoglycerate dehydrogenase)
- MDM2 (MDM2 proto-oncogene)
